Relations of Homo sapiens POU2AF2 in curated interaction databases, through Pathway Commons

POU2AF2 interacts with APP (BioGRID) [PMID 21832049]; CLIC3 (BioGRID) [PMID 33961781]; FBXO10 (BioGRID) [PMID 33961781]; SMYD1 (IntAct/BioGRID) [PMID 23455924].